GO term: fructose 1,6-bisphosphate metabolic process
Species: Aspergillus nidulans FGSC A4
Database: Gene Ontology annotations
Description: The chemical reactions and pathways involving fructose 1,6-bisphosphate, also known as FBP. The D enantiomer is a metabolic intermediate in glycolysis and gluconeogenesis.
Identifier: GO:0030388
Synonyms: fructose 1,6-bisphosphate metabolism
Parent terms: is a organophosphate metabolic process; is a carbohydrate derivative metabolic process
Aspect: biological process
Evidence codes: IBA biological aspect of ancestor

Genes annotated directly (1):
- ANIA_03223 (6-phosphofructo-1-kinase): involved in, IBA
